Organism: Caenorhabditis elegans
Source: Alliance of Genome Resources disease annotations
Evidence codes: IEA electronic annotation

Associated genes (12):
- F58F12.1 (ATP synthase subunit delta, mitochondrial): marker via orthology, IEA based on Atp5f1d (Rno)
- gsnl-1 (Gelsolin-like protein 1): marker via orthology, IEA based on GSN (Hsa)
- phac-1 (Phosphatase and actin regulator 2): implicated via orthology, IEA based on PHACTR1 (Hsa)
- rnt-1 (Runt-related transcription factor rnt-1): marker via orthology, IEA based on Runx2 (Rno)
- sod-1 (Superoxide dismutase): marker via orthology, IEA based on Sod1 (Rno)
- sod-2 (Superoxide dismutase): marker via orthology, IEA based on Sod2 (Rno)
- sod-3 (Superoxide dismutase): marker via orthology, IEA based on Sod2 (Rno)
- sod-5 (Superoxide dismutase): marker via orthology, IEA based on Sod1 (Rno)
- srp-2 (Serpin domain-containing protein): implicated via orthology, IEA based on Agt (Rno)
- srp-6 (Serpin domain-containing protein): implicated via orthology, IEA based on Agt (Rno)
- srp-7 (Serpin domain-containing protein): implicated via orthology, IEA based on Agt (Rno)
- srp-8 (Serpin domain-containing protein): implicated via orthology, IEA based on Agt (Rno)

Disease: hereditary arterial and articular multiple calcification syndrome
A syndrome characterized by adult onset of calcification of arteries in the lower extremities and of the hand and foot capsule joints that has material basis in homozygous or compound heterozygous mutation in the NT5E gene on chromosome 6q14.3.
Identifier: DOID:0111582
Synonyms: ACDC; arterial calcification and distal joint calcification; arterial calcification due to CD73 deficiency; arterial calcification due to deficiency of CD73; calcification of joints and arteries; CALJA
Parent terms: is a autosomal recessive disease; is a vascular disease; is a calcinosis; is a syndrome; is a arthropathy
